ATPase complex
Dictyostelium discoideum, Gene Ontology annotations

A protein complex which is capable of ATPase activity.

Identifier: GO:1904949
Parent terms: is a catalytic complex
Child terms with annotated genes: proton-transporting V-type ATPase complex (16); SWI/SNF superfamily-type complex (25)
Aspect: cellular component
Evidence codes: IBA biological aspect of ancestor; IDA direct assay

Genes annotated directly (2):
- dhcA (cytoplasmic dynein heavy chain): is active in, IDA PMID:10336435
- DDB_G0293498 (UBX domain-containing protein): part of, IBA

Further genes annotated to more specific terms (41):
vatM DDB_G0274723 DDB_G0274141 arpE vatA DDB_G0273415 vatP DDB_G0277033 DDB_G0284961 vatE arpF DDB_G0291798 vatH DDB_G0277971 DDB_G0288747 DDB_G0293512 arpG vatF rvb1 vatB snf12-2 ino80 rvb2 arpD vatD-1
DDB_G0268224 DDB_G0273537 DDB_G0281039 vatD-2 DDB_G0280119 DDB_G0282711 DDB_G0272740 DDB_G0273549 DDB_G0267638 DDB_G0274331 DDB_G0269000 vatC DDB_G0273483 snf12-1 isw ybl1
